Ralstonia sp. E2: curated Gene Ontology annotations
Source: UniProt-GOA
Evidence codes: IPI physical interaction

identical protein binding (molecular function, GO:0042802)
- poxR (Sigma-54 factor interaction domain-containing protein): enables, IPI with UniProtKB:O84957 PMID:27050690
